microRNA set: core-binding factor complex (GO:0016513)
Species: Homo sapiens
Database: miEAA, GO Annotations indirect mature

microRNAs (153):
hsa-miR-375-3p, hsa-miR-4723-5p, hsa-miR-5692a, hsa-miR-548ah-3p, hsa-miR-8485, hsa-miR-30a-5p, hsa-miR-519c-3p, hsa-miR-377-3p, hsa-miR-6791-5p, hsa-miR-3180-5p, hsa-miR-4497, hsa-miR-3681-3p, hsa-miR-130b-3p, hsa-miR-335-3p, hsa-miR-4796-3p, hsa-miR-6731-5p, hsa-miR-548ae-3p, hsa-miR-6885-3p, hsa-miR-6816-5p, hsa-miR-4697-5p, hsa-miR-4308, hsa-miR-1179, hsa-miR-4667-3p, hsa-miR-4731-5p, hsa-miR-4467,
hsa-miR-8072, hsa-miR-637, hsa-miR-106a-5p, hsa-miR-548aq-3p, hsa-miR-642a-5p, hsa-miR-106b-5p, hsa-miR-3160-3p, hsa-miR-128-3p, hsa-miR-675-5p, hsa-miR-519a-3p, hsa-miR-519b-3p, hsa-miR-133a-5p, hsa-miR-1285-3p, hsa-miR-6805-5p, hsa-miR-5698, hsa-miR-6803-5p, hsa-miR-551b-5p, hsa-miR-548am-3p, hsa-miR-9-5p, hsa-miR-1470, hsa-miR-17-5p, hsa-miR-570-5p, hsa-miR-1266-3p, hsa-miR-6835-5p, hsa-miR-4755-5p,
hsa-miR-4327, hsa-miR-3175, hsa-miR-519d-3p, hsa-miR-7107-3p, hsa-miR-4723-3p, hsa-miR-513a-5p, hsa-miR-6887-5p, hsa-miR-423-5p, hsa-miR-495-3p, hsa-miR-215-5p, hsa-miR-18a-5p, hsa-miR-4762-5p, hsa-miR-7111-3p, hsa-miR-148b-3p, hsa-miR-6894-5p, hsa-miR-3187-5p, hsa-miR-221-3p, hsa-miR-3180, hsa-miR-4446-5p, hsa-miR-145-5p, hsa-miR-3960, hsa-miR-4639-5p, hsa-miR-144-5p, hsa-miR-612, hsa-miR-548aj-3p,
hsa-miR-615-5p, hsa-miR-3196, hsa-miR-4802-5p, hsa-miR-130a-3p, hsa-miR-125b-5p, hsa-miR-4789-3p, hsa-miR-155-5p, hsa-miR-216a-3p, hsa-miR-7152-5p, hsa-miR-922, hsa-miR-1237-5p, hsa-miR-6752-5p, hsa-miR-27a-3p, hsa-miR-624-3p, hsa-miR-5189-5p, hsa-miR-4310, hsa-miR-3180-3p, hsa-miR-4487, hsa-miR-378a-3p, hsa-miR-4295, hsa-miR-141-5p, hsa-miR-5006-3p, hsa-miR-448, hsa-miR-526b-3p, hsa-miR-4490,
hsa-miR-548j-3p, hsa-miR-93-5p, hsa-miR-532-5p, hsa-miR-7110-5p, hsa-miR-6795-5p, hsa-miR-20b-3p, hsa-miR-548ai, hsa-miR-20b-5p, hsa-miR-766-5p, hsa-miR-218-5p, hsa-miR-301a-3p, hsa-miR-8085, hsa-miR-605-5p, hsa-miR-5582-3p, hsa-miR-6751-5p, hsa-miR-365a-3p, hsa-miR-92a-3p, hsa-miR-6842-5p, hsa-miR-4292, hsa-miR-4530, hsa-miR-7154-3p, hsa-miR-548x-3p, hsa-miR-100-3p, hsa-miR-7111-5p, hsa-miR-365b-3p,
hsa-miR-153-3p, hsa-miR-101-3p, hsa-miR-6853-5p, hsa-miR-3160-5p, hsa-miR-939-3p, hsa-miR-5011-3p, hsa-miR-6860, hsa-miR-548ag, hsa-miR-181a-5p, hsa-miR-20a-5p, hsa-miR-548ba, hsa-let-7b-5p, hsa-miR-7157-5p, hsa-miR-4488, hsa-miR-558, hsa-miR-6721-5p, hsa-miR-27b-3p, hsa-miR-615-3p, hsa-miR-765, hsa-miR-6769b-3p, hsa-miR-6753-3p, hsa-miR-3137, hsa-miR-3609, hsa-miR-548ah-5p, hsa-miR-3183,
hsa-miR-2115-3p, hsa-miR-148a-3p, hsa-miR-6870-5p
